# chr17 69584235 69599500

Organism: Sus scrofa
Source: miEAA, miRBase Cluster precursor

microRNAs (4):
ssc-mir-9845-3, ssc-mir-9845-1, ssc-mir-9845-2, ssc-mir-9845-4
